microRNA set: superoxide dismutase activity (GO:0004784)
Species: Rattus norvegicus
Database: miEAA, GO Annotations indirect mature

microRNAs (2):
rno-miR-1-3p, rno-miR-145-5p
